Organism: Homo sapiens
Source: Gene Ontology annotations
Aspect: biological process
Evidence codes: IBA biological aspect of ancestor; IDA direct assay; IEA electronic annotation; IMP mutant phenotype; ISS sequence or structural similarity; NAS non-traceable author statement; TAS traceable author statement

Genes annotated directly (9):
- SPI1 (Spi-1 proto-oncogene): involved in, IMP PMID:33951726
- NCKAP1L (NCK associated protein 1 like): involved in, ISS; IEA
- SYK (spleen associated tyrosine kinase): involved in, IMP PMID:18369315
- PCID2 (PCI domain containing 2): involved in, IEA
- BTK (Bruton tyrosine kinase): involved in, TAS PMID:19290921
- CD27 (CD27 molecule): involved in, NAS PMID:10809378; IEA
- MMP14 (matrix metallopeptidase 14): involved in, ISS; IEA
- INPP5D (inositol polyphosphate-5-phosphatase D): involved in, IBA
- XBP1 (X-box binding protein 1): involved in, IDA PMID:11460154

Further genes annotated to more specific terms (3):
DDRGK1, IL2, IL10

GO term: positive regulation of B cell differentiation
Any process that activates or increases the frequency, rate or extent of B cell differentiation.
Identifier: GO:0045579
Synonyms: positive regulation of B lymphocyte differentiation; positive regulation of B-cell differentiation; positive regulation of B-lymphocyte differentiation; up regulation of B cell differentiation; up-regulation of B cell differentiation; upregulation of B cell differentiation
Parent terms: is a regulation of B cell differentiation; is a positive regulation of lymphocyte differentiation; is a positive regulation of B cell activation
Regulates: positively regulates B cell differentiation
Child terms with annotated genes: positive regulation of plasma cell differentiation (4)
